# methionine metabolic process (GO:0006555)

Organism: Drosophila melanogaster
Source: FlyEnrichr library GO Biological Process GeneRIF Predicted zscore
Set type: genes predicted for the term from their co-expression with genes already linked to it

Genes (55):
polybromo, dom, Rme-8, SoYb, tor, msk, hyd, Nup358, Mondo, Girdin, hop, Mi-2, ebi, Ptp69D, pea, fs(1)M3, raptor, CycA, lola, smo, Tudor-SN, drosha, Nup153, gig, asp,
Tl, Gyc76C, Cp190, nito, E(bx), Top2, Cul1, sxc, Brca2, Sirt1, ago, Mvl, Pfas, ck, Mgtor, srl, fs(1)N, Chd1, for, Ctps, msl-1, rictor, l(2)gl, sl, Sfmbt,
Kdm5, elg1, Polr2A, chif, Ranbp21
